# ESRRB 18555785 Chip-Seq ESCs Mouse

Organism: Mus musculus
Source: Enrichr library ChEA 2022
Set type: target genes near binding peaks of a transcription factor in ChIP experiments
Resource: https://maayanlab.cloud/chea3/

Genes (1496):
Plcl1, Fbxo3, Psmb7, Rnd3, Optc, Sla2, Cd82, Ndufaf1, Crnkl1, Commd7, Prelp, Tigd4, Tgm7, Ptgis, Bmp7, Pogk, Fermt1, Chd6, Mrps14, Bub1b, Pax8, Acoxl, Cd34, Usp21, Hipk3,
Scyl3, Abca4, Icos, Uxs1, Tmem198, Fam78a, Bhlhe23, Strc, Clasp1, Ugt1a10, Secisbp2l, Sulf1, Cfc1, Gnas, Etnk2, Rrh, Rxra, Ttf1, F3, Slc39a12, Dhx9, Ncoa3, Abcd3, Khdrbs2, Lct,
Asb18, Acot8, Tlk1, Mgat4a, Pi15, Tmem183a, Arhgap30, Rnf2, Epha2, Lmx1b, Tsga10, Ankrd39, Fzd5, Rgs2, Cd84, Ptprn, Ehf, Maml3, Fcrl6, Prex1, Rnasel, Dnm3, Chac1, Rcsd1, Zbed6,
Arl8a, Syt6, Mcm6, Chrnd, Pigr, Rpl11, Tnn, Csrp1, Cenpl, Bzw1, Col9a1, Adamts13, Mylk2, Fam110a, Gtsf1l, Phgr1, B3galt1, Erbb4, Slc28a2, Ankrd45, Spag4, Mpp4, Cox4i2, Aim2, Abl1,
Sstr4, Kctd3, Mastl, Grem1, Tmem222, Rrbp1, Ralgapa2, Tshz2, Trdmt1, B3galt2, Zbtb34, Tnnt2, Hck, Slpi, Exo1, Lmx1a, Eya2, Sag, Man1c1, Usp53, Angpt4, Pfkfb3, Kcnt2, Msc, Nnat,
Esf1, Terf1, Pax7, Cacna1e, Stoml3, Rasal2, Ier5l, Gpr176, Cyp27a1, Fmo1, Cenpf, Acss2, Atp2b4, Cox5b, Pm20d1, Qser1, Zhx3, Slc39a10, Ano3, Fam78b, Klhl12, Napb, Tgm6, Casp8, Kcnk15,
Slc16a14, Mitd1, Otud1, Col19a1, Psd4, Usp8, Ppp2r5a, Arfgef1, Dnajb2, Tmx4, Tor3a, Rab14, Nav1, Ghrh, Drc8, Tfpi, Ovol2, Pde11a, Traf6, Tmem81, Acadl, Osbpl2, Stx16, Il1rl1, Egfl7,
Ppp1r16b, Inpp4a, Pnpla7, Eya1, Pex19, Slc35d1, Trim69, Gal3st2, Mgat5, Il19, Prr5l, Dsn1, Soat1, En1, Acvr1, Macrod2, Satb2, Ncoa2, Susd4, Mga, Kcnj13, Disp2, Ndufa10, Traf5, Rb1cc1,
Dytn, Lamb3, Wnt6, Ptgfrn, Pdyn, Cacna1s, Pank2, Xrn2, Rd3, Qsox1, Cops2, Catsper2, Hjurp, Cxcr1, Selp, Cops7b, Myo1b, Ckap2l, Spats2l, Vps4b, Mapkbp1, Pappa2, Ubr1, Aff3, Ttll11,
Prnp, Stat1, Ctnnbl1, Rbpjl, Wt1, Ush2a, Slc35c1, Ebf4, Caprin1, Galk2, Idh1, Sh3glb2, Blcap, Chrm4, Ada, Man1a2, Ptpra, Glrx2, Fahd2a, Top1, Sephs1, F5, Ubac1, Ctxn2, Trpa1,
Pdcl3, Fsip1, Prex2, Lhx4, Il1b, Snai1, Myoc, Cspp1, Vstm2l, Lrrn4, Slitrk3, Trim62, Actr3, Dynlrb1, Chgb, Commd3, Mr1, Slco4a1, Gpr161, Depdc7, Setx, Sft2d2, Pde5a, Dync1i2, Cdh4,
Slc2a1, F11r, Gpr45, Chst14, Slc30a7, Serpinb12, Lactb2, Adh4, Agbl2, Cacna1b, Ly75, Rprd1b, Chrng, Bend6, Vps18, Mrpl44, Golim4, Vangl1, Atp8b4, Aven, Unc80, Slamf6, Il18r1, Neurl3, Apbb1ip,
Mageb3, Gpr107, Vps39, Edem2, Pkp1, Slc2a10, Nucks1, Chi3l1, Ldlrad3, Ube2t, Ccdc93, Oip5, Ccdc141, Runx3, Slc2a2, Tubgcp4, Thnsl1, Pdcd1, Cnih4, Mdm4, Anapc1, Scly, Apobec4, Lime1, Cacnb4,
Raly, Lancl1, Ahctf1, Pygb, Spag16, Rtf1, Ap4e1, Tmcc2, Tmem37, Dis3l2, Cd44, Rcor3, Rrp15, Vma22, Lrba, Kcne4, Zfyve19, Tmem9, Ivd, Zscan29, Dnmt3b, Ndrg3, Il2ra, Slc5a12, Dido1,
Nckap5, Ogfrl1, Bpnt1, Sulf2, Spry1, Enkur, Osgepl1, Ankrd23, Atp1b1, Elovl6, Sycp2, Gtf3c3, Atp1a2, Zap70, Mars2, Speg, Iqcj, Nrp2, Eif2d, Gorab, Ly9, Igfbp2, Traf2, Lmbrd1, Lgsn,
Zc3h6, Rnf114, Ttll4, Lgr4, Ppp1r7, Bdnf, Lrrc52, Nacc2, Gigyf2, Oprk1, Rgs1, Csnk2a1, Aspm, Rad51, Gins1, Tcfl5, Kif26b, Pla2g4a, Tgm2, Prpf6, Ptma, Tstd1, Uhmk1, Rpl31, Ttpal,
Prdm14, Kiss1, Htr1d, Plekhm3, Tmc2, Ddx18, Ctse, Nfatc2, Kif21b, Gbx2, Tdrd5, Cdk5rap1, Xcl1, Rps6kc1, Slc19a2, Olfml2b, Hecw2, Snrpb, Echdc3, Nphs2, Cpxm1, Pafah2, Arpc2, Gstcd, Ctcfl,
Snrpe, Pter, Tns1, Gtf3c4, Neb, Creb1, Fcgr2b, Ncf2, Dapl1, Polr1b, Dlx2, Syt14, Fam124b, Tspan18, Stau1, Fmn2, Dsel, Rpe, Arl4c, Slc23a2, Armc9, Cops5, Ywhab, Adora1, Serpinb2,
Rcn1, Mgst3, Slc13a3, Sack1c, Sf3b1, Ikbke, Kctd18, Tnni1, Vsx1, Jmjd7, Angptl2, Gpr25, Parp1, Dedd, Sall4, Rgs18, Trpc4ap, Vav2, Rp1, Slc20a1, Capza1, Sp100, Serpinc1, Rhov, Mark1,
Sema4c, Ptpn14, Med27, Adcy10, Lax1, Cobll1, Gin1, Sfmbt2, Rabgap1l, Nkx2-2, Ctdsp1, Stk17b, Mapkapk2, Cdh19, Inhbb, Hes6, Adra2b, Il15ra, Ddit4l, Abi1, Slc30a10, Pabpc1l, Lrp2, Prdx6, Bag2,
Wdr38, Myog, Kcnb2, Gsn, Neu2, Epha4, Arl5a, Pamr1, Gulp1, Ggt7, Hsfy2, Cd28, Vangl2, Zbtb46, Cryba2, Rnf24, Arhgap21, Prdm11, Btg2, Ppfia4, Degs1, Prox1, Tpx2, Ipo9, Chrna4,
Cd160, Kcnb1, Kcnq5, Ino80, Dpp10, Abi2, Pla2g4b, Cd55, Gria2, Fzd7, Syt2, Hspe1, Agpat2, Dst, Adra1d, Rpl37a, Resp18, Dgkd, Csrnp3, Marco, Rims4, Bahd1, Cps1, Rab23, Atp6v1g3,
Nphp1, B3gnt7, Fam174a, Acvr2a, Serpinb5, Tsen15, Ino80d, Tbck, Pth2r, Rpn2, Ralb, Klhl20, Fnbp1l, Fcer1g, Ndufb3, Olfml3, Galnt5, Nek2, Grb14, Pign, Irf6, Stat4, Vcpip1, Ptpn7, Pfdn2,
Pax6, Gpr39, Cnnm3, Ift52, Ly96, Hsd17b7, Xkr4, Il1a, Mixl1, Rxrg, Cfh, Nmur1, Gpr37l1, Serpine2, Tcp11l1, Tnfrsf11a, Imp4, Prrx2, Akt3, Mstn, Creg2, Wdr64, Slc44a3, Gpr35, Klhdc8a,
Camsap1, Vil1, Naif1, Myl1, Eeig1, Inpp5d, Rab3gap2, Cdan1, Slc9a4, Smarcal1, Fhdc1, Atrn, Coq10b, Lefty1, Atp9a, Fmo2, Slc9a8, Tnfsf18, Stk35, Prnd, Dut, Cr2, Stam, Phf20, Capn3,
Gpcpd1, Ankzf1, Dnpep, Sdc4, Des, Kcnj10, Mybl2, Ubxn4, Duox1, Cflar, Itm2c, Ganc, Ccdc32, Rgs7, Vash2, Meis2, Tnr, Pdia3, Ephx1, Cstf3, Abl2, Sord, Pglyrp4, Nif3l1, Tmem87b,
Ncoa6, Cdh26, Npas2, Bmf, Slc4a11, Cse1l, Sack1d, Rap1gap, Nkx2-4, Hnrnpu, St8sia4, Inpp1, Pcmtd1, Usp40, Il12a, Notch2, Nebl, Usp50, Tram2, Bmpr2, Clk1, Itpkb, Ntng2, Dars2, Fbln7,
Atg4b, Cyb5r1, Pard6b, Farsb, Nmnat2, Cbln4, Veph1, Tnp1, Cul3, Fgf7, Ahcy, Slc41a1, Bbox1, Rrs1, Ralgps1, Kdsr, Lyg2, Slc35h1, Zc3h8, Ufm1, Fam98b, Nhlh1, Mlph, Spp2, Hnf4a,
Slc1a2, Cat, Itpka, Mafb, Tanc1, Hibch, Wdr75, Bpi, Sohlh2, Lypd1, Rbm44, Pkp4, Fam20b, P2ry12, Baz2b, Astn1, Itih2, Phf3, Duox2, Fbn1, Hhat, Chst10, Fcer1a, Rin2, Zbtb43,
Dok5, Gapvd1, Gatm, Smox, Fubp3, Accsl, Mreg, Cass4, Pde6d, Nr5a2, Chpf, Dnajc24, Trpm8, Ralgapb, Xkr9, Klf7, Sun5, Xpr1, Elk4, Lrrfip1, Fjx1, Steap3, Tor1aip2, Fmo4, Barhl1,
Mcm3, Ect2, Pid1, Smyd3, St18, Naa20, Uck2, Commd9, Pkhd1, Tmem163, Rpl34, Gpatch2, Ube2w, Rprm, Mael, Edn3, Abca12, Nck2, Ahcyl1, Slamf7, Lin7c, Rbm18, Zbtb37, Clca1, Rfx8,
Tatdn3, Plcb4, Lad1, Camk1d, Fbxo28, Cfhr1, Rgs8, Ihh, Tnfaip6, Mpped2, Yod1, Cep350, Cdh22, Dusp12, Eif5b, Cox6a1, Sec16a, Serpinb7, Tnfsf4, Mybphl, Pax3, Aplnr, Batf3, Slamf1, Wdfy1,
Qtman, Rnf152, Cep152, B3gat2, Trak2, Blvra, Thsd7b, Zbtb41, Kif3b, Sec16b, Slc25a31, Acbd3, Phlda3, Kin, Fcrlb, Vwc2l, Lonrf2, Serpinb13, Crp, Hmcn1, Wfdc9, Mkks, Il1rl2, Prokr2, Ccl20,
Srgap2, Adnp, Thbs1, Lbr, Rspo4, Kcnk2, Teddm1a, Sdhc, Kcnj9, Ola1, Slc32a1, Tpp2, Scrt2, Tasp1, Efhc1, Rgs20, Il24, Mrpl15, Ankmy1, Tagln2, Espnl, Bard1, Tox2, Itch, Rapgef1,
Ccnt2, Pag1, Atp6v1h, Cbfa2t2, Rab33b, Ppox, Zdbf2, Aldh9a1, Fam117b, Bcl2l11, Dbi, Ano7, Rgs5, Sgk3, Lyg1, Trpm7, Ccdc34, Foxs1, Ikzf2, Stradb, Slc19a3, Rnf25, Kcnh1, Lrsam1, Arid5a,
Sel1l2, Dtwd1, Ankrd16, Nup160, Fam72a, Prg4, Slc30a4, Arhgap11a, Fcamr, Txndc9, Stau2, Slco5a1, Pgap1, Dennd1a, Plcb1, Kcnc4, Rbbp5, Ilkap, Wnt10a, Fam135a, Cadm3, Crygd, Mrps9, Cyp24a1, Enah,
Ivns1abp, Il18rap, Snrnp200, Scg2, Ncs1, Chit1, Tm4sf20, Mertk, Sox13, Garnl3, Dyrk3, Rufy4, Atic, Celf1, Thap4, Lrrc57, Ehmt1, Sirpa, Inha, Glul, Jph2, Psmf1, Gpr52, Ier5, Tsc22d2,
Ptpn4, Rps27, Trim44, C1ql2, Crispld1, Flrt3, Col4a3, Tgm5, Hsd11b1, Spata17, Myt1, Dusp10, Neu4, Lypla1, Casq1, Dner, Kynu, Tbc1d8, Lhx9, Mpzl1, Tgfbrap1, Uggt1, Dnajc5, Cnnm4, Stk4,
Fmnl2, Tgfb2, Mmp24, Prkcq, Ccdc150, Serpinb10, Plxna2, Tmem14a, Tgm3, Ap1s3, Notch1, Ttl, Ints7, Igsf21, Tuba4a, Wdr3, Insm1, Col3a1, R3hdm1, Crb1, Lemd1, Cdc123, Abo, Rassf5, Sgms2,
Slc25a25, Ptges2, Kcng1, Nfasc, Nvl, Nit1, Ddx31, Siglec1, Pla2g4e, Rims1, Foxj3, Bhlhe22, Hdac4, Fn1, Srp9, Lpcat4, Adamts4, Ralgps2, Insig2, Hlx, Acmsd, Traf3ip3, Bcl2, Mdh1b, Sp3,
Serpinb8, Acbd6, Creg1, Cntn2, Fam107b, Nup214, Ifi211, Ism1, Avp, Fam178b, Rgs16, Hao1, Spred1, Ccdc3, Paqr8, Sox17, Ptf1a, Capn8, Mc3r, Dlgap4, Nr1i3, Vapb, Zmynd8, Lrrn2, Sctr,
Efhd1, Copa, Gdap1, Cab39, Chst1, Cacnb2, Tbx19, Dpt, Psmd1, Rbl1, Psen2, Tsn, Dusp23, Slc9a2, Mfsd6, Lin9, Gmppa, Gpat2, Sccpdh, Plekha6, Cryz, Arl14, Chchd5, Cubn, Snap25,
Crb2, Sdccag8, Sh3glb1, Tfb2m, Cnst, Kmo, Prkag3, Lipt1, Igsf9, Slc27a2, Haus2, Map4k4, Dcaf8, Cd48, Tmeff2, Kif16b, Ttc17, Sertad4, Smap1, Dstn, Shisa4, Alpi, Gbgt1, Tmem185b, Twist2,
Foxa2, Kif1a, Il1r1, Tada1, Cep170, Ifi209, Gls, Nuak2, Gsta3, Ift54, Fhl2, Grin3a, Myl9, Vamp4, Jag1, Nrarp, Ankrd44, Il1r2, Ctla4, Zbp1, Zc3h11a, Pdhx, Ddx59, Ttbk2, Vim,
Msrb2, Noxa1, Slc4a3, Tmem70, Npepl1, Vsig8, C1ql3, Ndst3, Gpbar1, Fkbp1a, Syf2, Ube2v1, Spg11, Anxa5, Myef2, Sumo1, Serpinb11, Ube2f, Cacybp, Carf, Pigm, Ugt1a5, Gss, Ggta1, Mapda,
Manbal, Angptl1, Bfsp1, Ufc1, Sntg1, Atg16l1, Cybrd1, Pard3b, Eif3j1, Agap1, Il20, Tm9sf4, Nuf2, Cr1l, Frmd5, Grem2, Smg7, Romo1, Sardh, Banf2, Cd2, Cdk18, Mrps26, Lpgat1, Abcb6,
Adam23, Atf3, Gpsm1, Rhbdd1, Pecr, Slc67a2, Agxt, Gabpb1, Sele, Slc24a3, Faf1, Yme1l1, Srp14, Camk1g, Spata3, Mpz, Sh3bp4, Snrpb2, Golt1a, Lpar3, Lamc3, Wdr26, Ttll9, Cdk15, Eif4e2,
Cyp20a1, Rgl1, Ciao1, Pld5, Eps8l3, Cnih3, Cxcr4, Nsl1, Col4a4, Cdh7, Agfg1, F13b, Rabif, Ncstn, Plcd4, Cops8, Zfand2b, Mff, Rab3gap1, Xrcc5, Tcea1, Ugt1a1, Olfm1, Nbeal1, Arhgef4,
Avpr1b, Ube4b, Klhdc9, Sgpp2, Rev1, Elf5, Mybph, Bmp2, Nusap1, Zranb3, Strbp, Atp1a1, Pkig, Fev, Prrx1, Fam168b, Bivm, Il10, Scand1, Atg9a, Phlpp1, Dcaf6, Fmo3, Wdr76, Bcas1,
Slc2a8, Slc30a1, Nek7, Gpd2, Kif14, Cdh20, Immp1l, Wwtr1, Dstyk, Btbd3, Arhgap40, Nme7, Elf3, Trip12, Tmem87a, Slc40a1, Tmem177, Rbm38, Cdc42bpa, Slc9a1, Stard7, Nostrin, Cst7, Tmem63a, Pdc,
Il17f, Itln1, Frmd4a, Fmod, Mllt10, Dgkz, Kcns1, Rdh10, Ehd4, Nab1, Stk25, Pomt1, R3hdml, Ndufs1, Blzf1, Pms1, Zcchc2, Ptgs2, Dhx35, Cdc73, Ncoa5, Slc22a15, Creb3l1, Jph1, Pigc,
Tmem131, Hspa12b, Col5a2, Apip, Rassf2, Slc26a9, Stxbp1, Gfra4, Uap1, Usf1, Rsu1, Rab17, Rpl7, Aox1, Epc2, Npl, Kdm5b, Sema6d, Tmco1, Dtl, Pou2f1, Slamf8, B4galt3, Ccnyl1, Boll,
Nhej1, Ccdc73, Efhd2, Ryr3, Slamf9, Uchl5, Slc7a14, Hs6st1, Irs1, Pmp2, B4galt5, Slc35f5, Nos1ap, Slc45a3, Mettl13, Ctdspl2, Angel2, Gpr158, Tpr, Src, Nms, Slc12a5, Stx6, Lamc2, G0s2,
Cnga3, Dennd1b, Idh3b, Asb1, Sec61a2, Abhd12, Kcna2, Alx4, Dab2ip, Nop56, Farp2, Stk11ip, Cds2, Kifap3, Ndufs2, Cxcr2, Wdr47, Htr2b, St8sia6, Lmo2, Tmem182, Fpgs, Pycr2, Pik3ca, Cpa6,
Ecel1, Eif2s2, Pck1, Iars2, Pigt, Mybl1, Rtel1, Snph, Tmem144, Ramp1, Galnt3, Rasgrp1, Zfp64, Sned1, Ntng1, Nhlh2, Cdk5r2, Optn, Tram1, Rnpepl1, Rbm17, Ptprj, Gpr55, Pak6, Wdr5,
Mapre1, Timm17a, Mall, Ppp1r12b, Tcf15, Pask, Gli2, Mrps5, Igsf8, Dock10, Atf6, Rnf149, Slc12a1, Npbwr1, Nat10, Fmn1, Arpc5, Il17a, Tiprl, Nenf, Cd247, Apcs, Bcl2l1, Ncaph, Igfbp5,
Olfml2a, Lmod1, Fam163a, Rc3h1, Ddx27, Lefty2, Col5a1, Esrrg, Ass1, Rgs13, Gata5, Slc38a11, Lamc1, Als2, Tbc1d20, Capn10, Unc50, Sphkap, Cd244a, Rgs4, Pfkfb2, Wasf2, Rag2, Tbr1, Polr3k,
Smyd2, Emilin3, Abtb2, Adipor1, Pbx3, Ngef, Lman2l, Mogat1, Bok, Prdm12, Lhx3, Eif3m, Ddr2, Pik3c2b, Edem3, Sclt1, Ptpn18, Lyplal1, Otos, Prim2, Nppc, Apoa2, Itih5, Plekhb2, Lgr6,
Samhd1, Nfe2l2, Ngf, Kcna4, Dpyd, Ppp1r15b, Scn9a, Pam, Capn2, Ankar, Snapc4, Ildr2, Dusp2, Pcp4l1, Gpc1, Ica1l, Pbx1, Atp1a4, Itpripl1, Fcrla, Ubox5, Ptprc, Sell, Asxl1, Syt13,
St6galnac5, Gpa33, Mal, Tmbim1, Arl6ip6, Chml, Exd1, Aldh1b1, Hoxd1, Palmd, Scg5, Fshb, Hdlbp, Actr1b, Rnpep, Ccdc121, Eif2ak4, Stk36, Raph1, Ptpn1, Slc17a9

Study: PMID:18555785
